Organism: Homo sapiens
Source: Harmonizome dataset HPO Gene-Disease Associations
Set type: phenotype
Association: gene-phenotype associations by mapping disease genes to disease phenotypes
Measurement: association by data aggregation

Genes (329):
A2ML1, ABCA1, ABCB11, ABCB4, ABCC2, ABCD3, ABHD5, ACADM, ACADVL, ACOX1, ADA, ADA2, ADAMTSL2, AGA, AGGF1, AGL, AGPAT2, AKR1D1, ALDH7A1, ALDOB, ALG1, ALG13, ALMS1, AMACR, AP3B1,
APOA1, APOC2, APOE, ARSB, ASAH1, ASL, ASS1, ATP7B, ATP8B1, ATPAF2, AUH, BCL11A, BMPR1A, BOLA3, BRAF, BSCL2, BTD, CA2, CARD11, CASP10, CASR, CAV1, CAVIN1, CBS, CC2D2A,
CD27, CD40LG, CD96, CDIN1, CDKN1C, CFTR, CHD7, CIDEC, CLCN7, CLDN1, COA5, COG4, COG6, COX10, COX14, COX20, COX4I2, COX6B1, CPOX, CPT1A, CPT2, CTC1, CTNS, CTSK, CYBA,
CYBB, CYP7B1, DCLRE1C, DCTN4, DGUOK, DHFR, DIS3L2, DKC1, DLD, DNASE1L3, DOLK, DPM1, EARS2, EIF2AK3, EPCAM, ERCC6, ERCC8, ETFA, ETFB, ETFDH, EWSR1, F5, FAH, FAM111A, FAS,
FASLG, FASTKD2, FBN1, FBP1, FERMT3, FGA, FOS, FUCA1, G6PC1, G6PC3, GAA, GALE, GALNS, GALT, GATA2, GBA1, GCDH, GFM1, GLB1, GNE, GNMT, GNPTAB, GNS, GPC3, GPC4,
GPD1, GUCY2D, GUSB, H19, HADHA, HBA1, HBA2, HBB, HBG1, HBG2, HFE, HGSNAT, HJV, HMGCL, HMOX1, HPGD, HSD17B4, HSD3B7, ICOS, IDS, IDUA, IFIH1, IFT122, IFT140, IFT172,
IL1RN, IL2RG, IL6, IL7R, INPP5E, INPPL1, ITCH, ITK, JAK2, JAM3, KAT6B, KCNQ1OT1, KLF1, KRAS, KRT16, KRT17, KRT6A, KRT6B, LBR, LCAT, LIG4, LIPA, LMNA, LPIN2, LRP5,
LRRFIP2, LYST, LYZ, MAN2B1, MCM4, MECP2, MEFV, MIF, MLH1, MLH3, MMAA, MMAB, MMUT, MOGS, MPC1, MPI, MPL, MPV17, MRPL3, MSH2, MSH6, MVK, MYD88, NAGA, NAGLU,
NCF1, NCF2, NCF4, NEU1, NHP2, NLRP3, NOP10, NOTCH2, NPC1, NPC2, NPHP3, NRAS, NSD1, OCLN, PC, PCCA, PCCB, PDGFB, PDGFRA, PDGFRB, PEPD, PET100, PEX1, PEX10, PEX11B,
PEX12, PEX13, PEX14, PEX16, PEX19, PEX2, PEX26, PEX3, PEX5, PEX6, PHKA2, PHKB, PHKG2, PIEZO1, PIGA, PIGM, PIK3CA, PKHD1, PMM2, PMS1, PMS2, PNPLA2, POLD1, POLG, PRF1,
PRKCD, PRKCSH, PSAP, PSMB8, PTPN11, PTPRC, PYGL, RAB27A, RAF1, RAG1, RAG2, RBCK1, RFT1, RHBDF2, RIT1, RMND1, RMRP, RNASEH2A, RPGRIP1L, RTEL1, SBDS, SC5D, SCARB2, SEC63, SERPINA1,
SGSH, SH2D1A, SKIC2, SKIC3, SLC17A5, SLC20A2, SLC22A5, SLC25A1, SLC25A15, SLC25A19, SLC25A20, SLC29A3, SLC30A10, SLC37A4, SLC39A4, SLC7A7, SLCO2A1, SMPD1, SNX10, SOS1, SOX10, STEAP3, STX11, STX1A, SUMF1,
TACO1, TCIRG1, TERC, TERT, TET2, TGFB1, TGFBR2, TINF2, TMEM165, TMEM67, TMEM70, TNFRSF13B, TNFRSF1A, TNFSF11, TREX1, TRIM37, TRMU, TSFM, TUFM, USB1, VIPAS39, VPS13A, VPS33B, VPS45, WRAP53,
WT1, XIAP, YARS2, ZAP70

Gene set: hepatomegaly
Abnormally increased size of the liver. (Human Phenotype Ontology, HP_0002240)
Link: http://compbio.charite.de/hpoweb/showterm?id=HP:0002240
